Organism: Macaca mulatta
Source: Gene Ontology annotations
Aspect: molecular function
Evidence codes: IEA electronic annotation

Genes annotated directly (1):
- PFKM: enables, IEA

Further genes annotated to more specific terms (6):
PFKFB1 PFKFB4 PFKFB3 PFKL PFKFB2 PFKP

GO term: phosphofructokinase activity
Catalysis of the transfer of a phosphate group, usually from ATP, to a phosphofructose substrate molecule.
Identifier: GO:0008443
Parent terms: is a phosphotransferase activity, alcohol group as acceptor; is a carbohydrate kinase activity
Child terms with annotated genes: 6-phosphofructokinase activity (3); 6-phosphofructo-2-kinase activity (4)
